2-oxobutyrate catabolic process
Homo sapiens, Gene Ontology annotations

The chemical reactions and pathways resulting in the breakdown of 2-oxobutyrate, the anion of the organic acid 2-oxobutyric acid, which contains a ketone group on carbon 2.

Identifier: GO:0019606
Synonyms: 2-oxobutyrate breakdown; 2-oxobutyrate catabolism; 2-oxobutyrate degradation; alpha-ketobutyrate catabolic process; alpha-ketobutyrate catabolism
Parent terms: is a short-chain fatty acid catabolic process
Aspect: biological process
Evidence codes: IEA electronic annotation

Genes annotated directly (1):
- PHYH (phytanoyl-CoA 2-hydroxylase): involved in, IEA
